Organism: Rattus norvegicus
Source: Rat Genome Database disease ontology annotations
Evidence codes: ISO sequence orthology

Genes annotated directly (1):
- Lims2 (LIM zinc finger domain containing 2): ISO from OMIM; ISO from ClinVar PMID:16199547

Disease: autosomal recessive limb-girdle muscular dystrophy type 2W
An autosomal recessive limb-girdle muscular dystrophy that has material basis in compound heterozygous mutation in the LIM zinc finger domain containing 2 gene (LIMS2) on chromosome 2q14.
Identifier: DOID:0110288
Synonyms: autosomal recessive muscular dystrophy with cardiomyopathy and triangular tongue; LGMD2W; limb-girdle muscular dystrophy, type 2W
Parent terms: is a autosomal recessive limb-girdle muscular dystrophy
